# Gitelman syndrome

Organism: Rattus norvegicus
Source: Rat Genome Database disease ontology annotations
Evidence codes: ISO sequence orthology; ISS sequence or structural similarity

A renal tubular transport disease that is has material basis in mutations in genes that produce proteins involved in the kidneys' reabsorption of salt (sodium chloride or NaCl) from urine back into the bloodstream, thus impairing the kidneys' ability to reabsorb salt, leading to the loss of excess salt in the urine (salt wasting).

Genes annotated directly (8):
- Hnrnph2 (heterogeneous nuclear ribonucleoprotein H2): ISO from ClinVar PMID:25741868
- Mypn (myopalladin): ISO from ClinVar PMID:25741868
- Wnk4 (WNK lysine deficient protein kinase 4): ISS from MouseDO
- Slc12a3 (solute carrier family 12 member 3): ISO from OMIM; ISO from ClinVar PMID:10516289; ISO from CTD PMID:10561751; 2 more
- Clcnkb (chloride voltage-gated channel Kb): ISO PMID:11102542
- Stk39 (serine threonine kinase 39): ISS from MouseDO
- Tmem107 (transmembrane protein 107): ISO from ClinVar PMID:25741868
- Snord118 (small nucleolar RNA, C/D box 118): ISO from ClinVar PMID:25741868

Identifier: DOID:0050450
Synonyms: familial hypokalemia hypomagnesemia; Gitelman's syndrome; GTLMNS; potassium and magnesium depletion; primary renotubular, hypokalemia-hypomagnesemia with hypocalciuria; SLC12A3-related condition
Parent terms: is a autosomal recessive disease; is a syndrome; is a renal tubular transport disease
